Organism: Homo sapiens
Source: DSigDB
Evidence: approved drug, ChEMBL activity

Targets (2):
- KCNH2 (potassium voltage-gated channel subfamily H member 2): Potency 6309.6 nM
- HSD17B10 (hydroxysteroid 17-beta dehydrogenase 10): Potency 25118.9 nM

Compound: Trazodone hydrochloride
